GAD Gene-Disease Associations
Organism: Homo sapiens
Source: Harmonizome
Gene-disease associations curated from genetic association studies

IL10, IL12B, TLR4 (aggressive periodontitis; chronic periodontitis;; disease cluster belonging to disease group immune (Genetic Association Database))
ACE, GNB3, REN, TGFB1 (cicatrization; kidney diseases; vesico-ureteral reflux; vesicoureteral reflux; disease cluster belonging to disease group unknown (Genetic Association Database))
MAPT (alzheimer disease; alzheimer's disease; parkinson disease; disease cluster belonging to disease group neurological (Genetic Association Database))
SMARCB1 (rhabdoid predisposition syndrome; disease cluster belonging to disease group cancer (Genetic Association Database))
BCL2, CALCA (postoperative complications; prosthesis failure; disease cluster belonging to disease group unknown (Genetic Association Database))
ABO, ACE (angiotensin-converting enzyme activity; angiotensin converting ezyme activity level. An angiotensin converting enzyme (ACE) activity measurement measures the ACE activity in the blood. ACE mediates extracellular volume by participation in the renin-angiotensin system and is a therefore target for ACE inhibitors which aim to reduce blood pressure|ACE activity level (Experimental Factor Ontology, EFO_0004463))
LEPR (polycystic ovary syndrome (pcos); disease cluster belonging to disease group metabolic (Genetic Association Database))
VEGFA (blindness; diabetes mellitus, type 1; diabetes mellitus, type 2; diabetic retinopathy; disease cluster belonging to disease group vision (Genetic Association Database))
AGTR1 (cardiac death; cardiac morbidity; disease cluster belonging to disease group cardiovascular (Genetic Association Database))
SERPINE1 (venous insufficiency; A vein disease that is characterized by impaired flow of blood through the veins. (Human Disease Ontology, DOID_10128))
TRIB3 (heart disease, ischemic; insulin; disease cluster belonging to disease group cardiovascular (Genetic Association Database))
CYBA, FGB, TP53 (cerebral infarct, atherothrombotic; disease cluster belonging to disease group cardiovascular (Genetic Association Database))
FGFR4 (high-grade soft tissue sarcoma; disease cluster belonging to disease group cancer (Genetic Association Database))
IGF2, INS, TH (body mass; triglycerides; blood pressure, arterial; disease cluster belonging to disease group metabolic (Genetic Association Database))
CADPS, LRRC36, STX8 (intra-abdominal fat; disease cluster belonging to disease group metabolic (Genetic Association Database))
LMNA (adipocyte size, large subcutaneous abdominal; disease cluster belonging to disease group metabolic (Genetic Association Database))
BMPR1B (increased ovulation rate; disease cluster belonging to disease group reproduction (Genetic Association Database))
BRAF, KIT (hyperpigmentation; melanoma; skin neoplasms; disease cluster belonging to disease group cancer (Genetic Association Database))
SDHB, SDHC, SDHD (adrenal gland neoplasms; adrenal neoplasm; paraganglioma; pheochromocytoma; syndrome; disease cluster belonging to disease group cancer (Genetic Association Database))
SLC11A1 (susceptibility to visceral leishmaniasis; disease cluster belonging to disease group infection (Genetic Association Database))
GSTM1, GSTT1 (leukemia, myeloid; myeloid leukemia; recurrence; disease cluster belonging to disease group cancer (Genetic Association Database))
MTHFR (apoplexy; brain ischemia; intracranial hemorrhages; stroke; disease cluster belonging to disease group cardiovascular (Genetic Association Database))
IL6 (diabetes mellitus, type 2; kidney failure, chronic; disease cluster belonging to disease group metabolic (Genetic Association Database))
CYP2D6 (bradycardia; glaucoma, open-angle; ocular hypertension; disease cluster belonging to disease group unknown (Genetic Association Database))
DRD2, SLC6A3 (schizophrenia; opium abuse; disease cluster belonging to disease group psych (Genetic Association Database))
MT-TK, MT-TL1, TYMP (intestinal pseudo-obstruction; mitochondrial diseases; disease cluster belonging to disease group unknown (Genetic Association Database))
MICA (adenocarcinoma; adenosquamous carcinoma; carcinoma, adenosquamous; carcinoma, squamous cell; cervical neoplasm; squamous cell carcinoma; uterine cervical neoplasms; disease cluster belonging to disease group cancer (Genetic Association Database))
NOS3 (coronary blood flow; disease cluster belonging to disease group cardiovascular (Genetic Association Database))
TGFBR2 (cleft palate and calvaria defects.; disease cluster belonging to disease group developmental (Genetic Association Database))
ACE, CYP11B2 (blood pressure, arterial; arterial wall changes; disease cluster belonging to disease group cardiovascular (Genetic Association Database))
